Relations of Homo sapiens ARIH1 in MSigDB transcription factor motif sets, through Pathway Commons

ARIH1 has its expression controlled by ATF2; ATF3; BACH2; CEBPD; CREB1; E4F1; FOXN1; HNF1A; JUN; LEF1; NF1; SP1; STAT5A; STAT5B.